Organism: Danio rerio
Source: FishEnrichr library GO Biological Process GeneRIF Predicted zscore
Set type: genes predicted for the term from their co-expression with genes already linked to it

Genes (76):
ackr3b, ajuba, alcamb, amotl2a, arf1, boc, cad, carm1, cdh2, cdon, cemip2, cers2b, col18a1a, col4a5, col4a6, creb3l2, ctnna1, dld, dlx3b, dusp6, dvl2, efnb2b, elavl1a, ephb4a, ephb4b,
erbb2, etv4, fbl, fbn3, fgf3, fgfr1a, frem1b, fzd2, fzd7a, gli2a, gli2b, gpc4, gspt1l, hmcn2, id1, igf2bp1, inppl1a, ism1, krt8, lama1, lamb1a, myh10, net1, nog1, notch3,
paics, panx1a, pard6gb, pcdh18b, pcna, pes1, plod1a, plxnb2a.1, prpf8, rab11a, ror2, sae1, sdc2, serpinh1b, sfrp1a, slc16a1b, smarca4a, smarcc1a, smo, tfap2a, vangl2, vclb, wls, wnt5b, yap1,
ybx1

Set: cartilage morphogenesis (GO:0060536)
